negative regulation of translation in response to stress
Rattus norvegicus, Gene Ontology annotations

Any process that stops, prevents or reduces the rate of translation as a result of a stimulus indicating the organism is under stress.

Identifier: GO:0032055
Synonyms: down regulation of translation in response to stress; down-regulation of translation in response to stress; downregulation of translation in response to stress
Parent terms: is a negative regulation of translation; is a regulation of translation in response to stress
Child terms with annotated genes: regulation of translation in response to oxidative stress (1); negative regulation of translation in response to endoplasmic reticulum stress (4)
Aspect: biological process
Evidence codes: IDA direct assay; IEA electronic annotation; ISO sequence orthology

Genes annotated directly (3):
- Ang (angiogenin): involved in, ISO
- Eif2ak3 (eukaryotic translation initiation factor 2 alpha kinase 3): involved in, IDA PMID:9819435; IEA
- Rbm4 (RNA binding motif protein 4): involved in, IEA; ISO

Further genes annotated to more specific terms (4):
Map3k20, Sesn2, Dnajc3, Pml
